Relations of Homo sapiens PAX9 in curated interaction databases, through Pathway Commons

PAX9 interacts with ARHGAP24 (BioGRID) [PMID 36168627]; ARID1A (IntAct/BioGRID) [PMID 35140242]; ARID1B (IntAct/BioGRID) [PMID 35140242]; ARID4B (IntAct/BioGRID) [PMID 35140242]; ATN1 (IntAct/BioGRID) [PMID 35140242]; ATXN1 (IntAct/BioGRID) [PMID 35140242]; ATXN1L (IntAct/BioGRID) [PMID 35140242]; BCL11A (IntAct/BioGRID) [PMID 35140242]; BCL7A (IntAct/BioGRID) [PMID 35140242]; BCL9 (IntAct/BioGRID) [PMID 35140242]; BCL9L (IntAct/BioGRID) [PMID 35140242]; BCOR (IntAct/BioGRID) [PMID 35140242]; C15orf39 (IntAct/BioGRID) [PMID 35140242]; C7orf50 (IntAct/BioGRID) [PMID 35140242]; CCL11 (IntAct) [PMID 33179750]; CHD7 (IntAct/BioGRID) [PMID 35140242]; CIC (IntAct/BioGRID) [PMID 35140242]; CPVL (IntAct/BioGRID) [PMID 35140242]; CSNK2A2 (IntAct/BioGRID) [PMID 35140242]; DCAF7 (IntAct/BioGRID) [PMID 35140242]; DNTTIP1 (IntAct/BioGRID) [PMID 35140242]; DPF2 (IntAct/BioGRID) [PMID 35140242]; EHMT2 (IntAct/BioGRID) [PMID 35140242]; EP300 (IntAct/BioGRID) [PMID 35140242]; EWSR1 (BioGRID) [PMID 24999758].
PAX9 interacts with EYA2 (IntAct/BioGRID) [PMID 32296183]; FBRS (IntAct/BioGRID) [PMID 35140242]; FBRSL1 (IntAct/BioGRID) [PMID 35140242]; FIGN (IntAct/BioGRID) [PMID 35140242]; FLI1 (IntAct/BioGRID) [PMID 35140242]; FOXC1 (IntAct/BioGRID) [PMID 35140242]; FOXK1 (IntAct/BioGRID) [PMID 35140242]; FOXP1 (IntAct/BioGRID) [PMID 35140242]; FOXP4 (IntAct/BioGRID) [PMID 35140242]; FUBP3 (IntAct/BioGRID) [PMID 20211142, 35140242]; GATA4 (IntAct/BioGRID) [PMID 35140242]; GPS2 (IntAct/BioGRID) [PMID 35140242]; GSE1 (IntAct/BioGRID) [PMID 35140242]; GTF2A1L (IntAct/BioGRID) [PMID 20211142]; HMG20A (IntAct/BioGRID) [PMID 35140242]; HMG20B (IntAct/BioGRID) [PMID 35140242]; HOMEZ (IntAct/BioGRID) [PMID 35140242]; HOXD11 (IntAct/BioGRID) [PMID 35140242]; IL3 (IntAct) [PMID 33179750]; IL36A (IntAct) [PMID 33179750]; IRF2BP1 (IntAct/BioGRID) [PMID 35140242]; KDM2B (IntAct/BioGRID) [PMID 35140242]; KDM5B (BioGRID/HPRD) [PMID 12657635, 17373667, 17973255]; KDM6A (IntAct/BioGRID) [PMID 35140242]; KLF4 (IntAct/BioGRID) [PMID 32296183].
PAX9 interacts with KMT2C (IntAct/BioGRID) [PMID 35140242]; KMT2D (IntAct/BioGRID) [PMID 35140242]; KRTAP13-3 (IntAct/BioGRID) [PMID 32296183]; LDB1 (IntAct/BioGRID) [PMID 35140242]; LMO2 (IntAct/BioGRID) [PMID 32296183]; MAML1 (IntAct/BioGRID) [PMID 35140242]; MBNL1 (IntAct/BioGRID) [PMID 35140242]; MEF2D (IntAct/BioGRID) [PMID 35140242]; MIDEAS (IntAct/BioGRID) [PMID 35140242]; MNX1 (IntAct/BioGRID) [PMID 35140242]; MORC4 (IntAct/BioGRID) [PMID 35140242]; MSX1 (HPRD) [PMID 16651263]; MYLIP (IntAct/BioGRID) [PMID 32296183]; NCOA2 (IntAct/BioGRID) [PMID 35140242]; NCOA3 (IntAct/BioGRID) [PMID 35140242]; NCOA6 (IntAct/BioGRID) [PMID 35140242]; NCOR1 (IntAct/BioGRID) [PMID 35140242]; NCOR2 (IntAct/BioGRID) [PMID 35140242]; NFIA (IntAct/BioGRID) [PMID 35140242]; NFIB (IntAct/BioGRID) [PMID 35140242]; NFIC (IntAct/BioGRID) [PMID 35140242]; NFIX (IntAct/BioGRID) [PMID 35140242]; NIPBL (IntAct/BioGRID) [PMID 35140242]; NKX2-5 (IntAct/BioGRID) [PMID 35140242]; NR0B2 (IntAct/BioGRID) [PMID 20211142].
PAX9 interacts with NR2C1 (IntAct/BioGRID) [PMID 35140242]; NR2C2 (IntAct/BioGRID) [PMID 35140242]; PAX5 (BioGRID) [PMID 35140242]; PAXIP1 (IntAct/BioGRID) [PMID 35140242]; PBRM1 (IntAct/BioGRID) [PMID 35140242]; PCGF1 (IntAct/BioGRID) [PMID 35140242]; PCGF5 (IntAct/BioGRID) [PMID 35140242]; PFDN5 (IntAct/BioGRID) [PMID 32296183]; PIAS1 (IntAct/BioGRID) [PMID 35140242]; PIAS2 (IntAct/BioGRID) [PMID 35140242]; PLAGL2 (IntAct/BioGRID) [PMID 32296183]; PROSER1 (IntAct/BioGRID) [PMID 35140242]; PRR12 (IntAct/BioGRID) [PMID 35140242]; PYGO2 (IntAct/BioGRID) [PMID 35140242]; QKI (IntAct/BioGRID) [PMID 35140242]; QSER1 (IntAct/BioGRID) [PMID 35140242]; RAVER1 (IntAct/BioGRID) [PMID 35140242]; SAP130 (IntAct/BioGRID) [PMID 35140242]; SATB1 (IntAct/BioGRID) [PMID 35140242]; SATB2 (IntAct/BioGRID) [PMID 35140242]; SFN (IntAct/BioGRID) [PMID 32296183]; SLAIN1 (IntAct/BioGRID) [PMID 32296183]; SMARCA2 (IntAct/BioGRID) [PMID 35140242]; SMARCD1 (IntAct/BioGRID) [PMID 35140242]; SMARCD2 (IntAct/BioGRID) [PMID 35140242].
PAX9 interacts with SSBP1 (IntAct/BioGRID) [PMID 35140242]; SSX4 (IntAct/BioGRID) [PMID 20211142]; SSX4B (IntAct/BioGRID) [PMID 20211142]; TBL1X (IntAct/BioGRID) [PMID 35140242]; TCF20 (IntAct/BioGRID) [PMID 35140242]; TEPSIN (IntAct/BioGRID) [PMID 32296183]; TLE1 (IntAct/BioGRID) [PMID 20211142, 35140242]; TLE2 (IntAct/BioGRID) [PMID 20211142]; TLE3 (IntAct/BioGRID) [PMID 35140242]; TLE4 (IntAct/BioGRID) [PMID 35140242]; TLE5 (IntAct/BioGRID) [PMID 32296183, 35140242]; TNFSF14 (IntAct) [PMID 33179750]; TRIP13 (IntAct/BioGRID) [PMID 32296183]; TRIP4 (IntAct/BioGRID) [PMID 20211142]; TRPS1 (IntAct/BioGRID) [PMID 35140242]; USP49 (BioGRID) [PMID 35273362]; VPS37C (IntAct/BioGRID) [PMID 32296183]; WWOX (IntAct/BioGRID) [PMID 32296183]; ZER1 (BioGRID) [PMID 33961781]; ZFHX3 (IntAct/BioGRID) [PMID 35140242]; ZFHX4 (IntAct/BioGRID) [PMID 35140242]; ZHX2 (IntAct/BioGRID) [PMID 35140242]; ZMIZ2 (IntAct/BioGRID) [PMID 35140242]; ZNF217 (IntAct/BioGRID) [PMID 35140242]; ZNF343 (IntAct/BioGRID) [PMID 32296183].
PAX9 interacts with ZNF440 (IntAct/BioGRID) [PMID 20211142]; ZNF503 (IntAct/BioGRID) [PMID 35140242]; ZNF536 (IntAct/BioGRID) [PMID 35140242]; ZNF580 (IntAct/BioGRID) [PMID 20211142]; ZNF608 (IntAct/BioGRID) [PMID 35140242]; ZNF609 (IntAct/BioGRID) [PMID 35140242]; ZNF644 (IntAct/BioGRID) [PMID 35140242]; ZNF703 (IntAct/BioGRID) [PMID 35140242].
PAX9 is in a complex with MSX1 (CORUM) [PMID 15721141].